Organism: Escherichia coli K-12
Source: Gene Ontology annotations
Aspect: molecular function
Evidence codes: IEA electronic annotation

Genes annotated directly: enables, IEA (4):
- rpoA
- rpoC
- rpoZ
- rpoB

Further genes annotated to more specific terms (4):
fliA rpoS rpoD dnaG

GO term: 5'-3' RNA polymerase activity
Catalysis of the reaction: nucleoside triphosphate + RNA(n) = diphosphate + RNA(n+1); the synthesis of RNA from ribonucleotide triphosphates in the presence of a nucleic acid template, via extension of the 3'-end.
Identifier: GO:0034062
Parent terms: is a RNA polymerase activity
Child terms with annotated genes: DNA-directed RNA polymerase activity (8)
